Compound: WAY-634855
Species: Homo sapiens
Database: Probes & Drugs

Targets (6):
- TSHR (thyroid stimulating hormone receptor): biochemical pActivity 4.4
- LMNA (lamin A/C): biochemical pActivity 4.85
- KDM4E (lysine demethylase 4E): biochemical pActivity 5.05
- FBXO3 (F-box protein 3): biochemical pActivity 5.05
- POLB (DNA polymerase beta): biochemical pActivity 4.7
- RORC (RAR related orphan receptor C): biochemical pActivity 5.3
